# regulation of cAMP-dependent protein kinase activity (GO:2000479)

Organism: Mus musculus
Source: miEAA, GO Annotations indirect mature

microRNAs (26):
- mmu-miR-1187
- mmu-miR-1198-5p
- mmu-miR-184-3p
- mmu-miR-1943-5p
- mmu-miR-1b-5p
- mmu-miR-297b-3p
- mmu-miR-466a-3p
- mmu-miR-466a-5p
- mmu-miR-466b-3p
- mmu-miR-466c-3p
- mmu-miR-466d-3p
- mmu-miR-466d-5p
- mmu-miR-466e-3p
- mmu-miR-466e-5p
- mmu-miR-466i-5p
- mmu-miR-466k
- mmu-miR-466l-5p
- mmu-miR-466m-3p
- mmu-miR-466n-5p
- mmu-miR-466o-3p
- mmu-miR-466p-3p
- mmu-miR-466p-5p
- mmu-miR-467g
- mmu-miR-511-3p
- mmu-miR-5125
- mmu-miR-883a-5p
